Organism: Danio rerio
Source: ZFIN single-gene phenotypes, by affected structure or process
Aspect: biological process

Genes whose perturbation gives this phenotype (4):
- aurkb (aurora kinase B): (disrupted) aurkb<p63cd/p63cd> (AB) ZDB-PUB-090629-17; (disrupted) WT + MO2-aurkb ZDB-PUB-090629-17; (disrupted) aurkb<hi1045Tg/hi1045Tg> (AB) ZDB-PUB-090629-17
- racgap1 (Rac GTPase activating protein 1): (disrupted) WT + MO1-racgap1 ZDB-PUB-160625-7; (lacking processual parts membrane fission) racgap1<ta52a/ta52a> ZDB-PUB-160625-7; (disrupted) racgap1<ta52a/ta52a> ZDB-PUB-160625-7
- igf2bp3 (insulin like growth factor 2 mRNA binding protein 3): (disrupted) igf2bp3<hza57/hza57> (AB) ZDB-PUB-200305-5
- zfyve26 (zinc finger, FYVE domain containing 26): (process quality) zfyve26<p96re> ZDB-PUB-140627-5

Further genes annotated to more specific terms (3):
- esco2 (establishment of sister chromatid cohesion N-acetyltransferase 2)
- nebel
- ybx1 (Y box binding protein 1)

Phenotype: cytokinesis
The division of the cytoplasm and the plasma membrane of a cell and its partitioning into two daughter cells.
Identifier: GO:0000910
Synonyms: cell cycle cytokinesis; cytokinesis involved in cell cycle
Parent terms: is a cell cycle process; part of cell division
Child terms with annotated genes: cytokinetic process (3); cytoskeleton-dependent cytokinesis (4)
